# protein trimerization

Organism: Pseudomonas aeruginosa PAO1
Source: Gene Ontology annotations
Aspect: biological process
Evidence codes: IDA direct assay; IEA electronic annotation

The formation of a protein trimer, a macromolecular structure consisting of three noncovalently associated identical or nonidentical subunits.

Genes annotated directly (2):
- wbpD (UDP-2-acetamido-3-amino-2,3-dideoxy-D-glucuronate N-acetyltransferase): involved in, IDA PMID:16102001
- PA0974 (hypothetical protein): involved in, IEA

Identifier: GO:0070206
Synonyms: protein trimer assembly; protein trimer biosynthesis; protein trimer biosynthetic process; protein trimer formation
Parent terms: is a protein complex oligomerization
